Unconjugated hyperbilirubinemia
Homo sapiens, Enrichr library DisGeNET

Set type: genes associated with a disease
Resource: https://www.disgenet.org

Genes (9):
- UGT1A1 (UDP glucuronosyltransferase family 1 member A1)
- SLCO1B1 (solute carrier organic anion transporter family member 1B1)
- PKLR (pyruvate kinase L/R)
- SLCO1B3 (solute carrier organic anion transporter family member 1B3)
- SLC35A2 (solute carrier family 35 member A2)
- HP (haptoglobin)
- UGT1A (UDP glucuronosyltransferase family 1 member A complex locus)
- RHAG (Rh associated glycoprotein)
- G6PD (glucose-6-phosphate dehydrogenase)
